# NONHSAG054096

Organism: Homo sapiens
Source: miEAA, NPInter mature

microRNAs (22):
- hsa-miR-135b-5p
- hsa-miR-141-3p
- hsa-miR-18b-5p
- hsa-miR-19b-1-5p
- hsa-miR-200a-5p
- hsa-miR-25-3p
- hsa-miR-320b
- hsa-miR-320c
- hsa-miR-320d
- hsa-miR-340-5p
- hsa-miR-363-5p
- hsa-miR-367-3p
- hsa-miR-409-5p
- hsa-miR-410-3p
- hsa-miR-433-3p
- hsa-miR-4429
- hsa-miR-454-3p
- hsa-miR-542-3p
- hsa-miR-543
- hsa-miR-708-3p
- hsa-miR-92a-1-5p
- hsa-miR-92b-3p
